Compounds and their targets, Probes & Drugs
Organism: Homo sapiens
Each line gives the genes, then the name.

POL (biochemical pActivity 7.0) -> BMS-186318
POL (biochemical pActivity 7.0) -> PT-313
POL (biochemical pActivity 7.05) -> PT-110
POL (biochemical pActivity 7.05); GAG-POL (modulator) -> OPAVIRALINE
POL (biochemical pActivity 7.07) -> PD004875
POL (biochemical pActivity 7.07) -> PD228543
POL (biochemical pActivity 7.08) -> ICX5608894
POL (biochemical pActivity 7.1) -> PD179649
POL (biochemical pActivity 7.12) -> PD059866
POL (biochemical pActivity 7.13) -> DPC 963
POL (biochemical pActivity 7.16); LTC4S (biochemical pActivity 5.3) -> HI-244
POL (biochemical pActivity 7.17) -> HIV-1 inhibitor-45
POL (biochemical pActivity 7.2) -> ICX5608895
POL (biochemical pActivity 7.21) -> HI-236
POL (biochemical pActivity 7.22) -> PD004394
POL (biochemical pActivity 7.22) -> PT-115
POL (biochemical pActivity 7.22) -> PT-306
POL (biochemical pActivity 7.24) -> PD004628
POL (biochemical pActivity 7.34) -> PNU 142721
POL (biochemical pActivity 7.36) -> PNU-142721
POL (biochemical pActivity 7.37) -> TIBO
POL (biochemical pActivity 7.4) -> PT-311
POL (biochemical pActivity 7.4); HDAC6 (biochemical pActivity 5.6); GAG-POL (inhibitor) -> triciribine
POL (biochemical pActivity 7.42); GAG-POL (biochemical pActivity 7.42) -> U-96988
POL (biochemical pActivity 7.46) -> PD005154
POL (biochemical pActivity 7.5) -> DMP-961
POL (biochemical pActivity 7.52) -> PD180328
POL (biochemical pActivity 7.55); BCHE (biochemical pActivity 4.39) -> Fmoc-Lys(Boc)-OH
POL (biochemical pActivity 7.6) -> PD180253
POL (biochemical pActivity 7.61) -> PD174285
POL (biochemical pActivity 7.64) -> DPC 083
POL (biochemical pActivity 7.64) -> PT-113
POL (biochemical pActivity 7.66) -> L-696229
POL (biochemical pActivity 7.66) -> PD217882
POL (biochemical pActivity 7.66); GAG-POL (inhibitor) -> PNU-142721
POL (biochemical pActivity 7.67) -> PD196723
POL (biochemical pActivity 7.68) -> A-98881
POL (biochemical pActivity 7.7) -> L-697639
POL (biochemical pActivity 7.7); CTSB (biochemical pActivity 4.77) -> ACETYLPEPSTATIN
POL (biochemical pActivity 7.7); GAG-POL (modulator) -> TNK-651
